Organism: Homo sapiens
Source: DGIdb

Targets (18):
- PIK3C2B (phosphatidylinositol-4-phosphate 3-kinase catalytic subunit type 2 beta): inhibitor; MyCancerGenome
- BRAF (B-Raf proto-oncogene, serine/threonine kinase): JAX-CKB
- PIK3C3 (phosphatidylinositol 3-kinase catalytic subunit type 3): inhibitor; MyCancerGenome
- PIK3CD (phosphatidylinositol-4,5-bisphosphate 3-kinase catalytic subunit delta): inhibitor; ChEMBL, MyCancerGenome, MyCancerGenomeClinicalTrial
- PIK3C2G (phosphatidylinositol-4-phosphate 3-kinase catalytic subunit type 2 gamma): inhibitor; MyCancerGenome
- PIK3R6 (phosphoinositide-3-kinase regulatory subunit 6): inhibitor; MyCancerGenome, MyCancerGenomeClinicalTrial
- PIK3R3 (phosphoinositide-3-kinase regulatory subunit 3): inhibitor; ChEMBL, MyCancerGenome, MyCancerGenomeClinicalTrial
- PIK3CG (phosphatidylinositol-4,5-bisphosphate 3-kinase catalytic subunit gamma): inhibitor; ChEMBL, MyCancerGenome, MyCancerGenomeClinicalTrial, TTD
- PTEN (phosphatase and tensin homolog): JAX-CKB
- PIK3CA (phosphatidylinositol-4,5-bisphosphate 3-kinase catalytic subunit alpha): inhibitor; CancerCommons, ChEMBL, JAX-CKB, MyCancerGenome, MyCancerGenomeClinicalTrial, TALC
- PIK3R2 (phosphoinositide-3-kinase regulatory subunit 2): inhibitor; ChEMBL, MyCancerGenome, MyCancerGenomeClinicalTrial
- MTOR (mechanistic target of rapamycin kinase): inhibitor; TALC
- PIK3C2A (phosphatidylinositol-4-phosphate 3-kinase catalytic subunit type 2 alpha): inhibitor; MyCancerGenome
- PIK3R4 (phosphoinositide-3-kinase regulatory subunit 4): inhibitor; MyCancerGenome, MyCancerGenomeClinicalTrial
- RPS6 (ribosomal protein S6): inhibitor; TALC
- PIK3R1 (phosphoinositide-3-kinase regulatory subunit 1): inhibitor; ChEMBL, MyCancerGenome, MyCancerGenomeClinicalTrial
- PIK3CB (phosphatidylinositol-4,5-bisphosphate 3-kinase catalytic subunit beta): inhibitor; ChEMBL, MyCancerGenome, MyCancerGenomeClinicalTrial
- PIK3R5 (phosphoinositide-3-kinase regulatory subunit 5): inhibitor; ChEMBL, MyCancerGenome, MyCancerGenomeClinicalTrial

Compound: SONOLISIB
